molecular carrier activity
Rattus norvegicus, Gene Ontology annotations

Directly binding to a specific ion or molecule and delivering it either to an acceptor molecule or to a specific location.

Identifier: GO:0140104
Parent terms: is a molecular_function
Child terms with annotated genes: lipid carrier activity (138); oxygen carrier activity (12); metallochaperone activity (15); sulfur carrier activity (2); nucleocytoplasmic carrier activity (33); phosphopantetheine-dependent carrier activity (2); protein carrier activity (86)
Aspect: molecular function
Evidence codes: IBA biological aspect of ancestor; IEA electronic annotation; ISO sequence orthology

Genes annotated directly (6):
- Golga1 (golgin A1): enables, IEA; ISO
- Mmadhc (metabolism of cobalamin associated D): enables, IBA; ISO
- Orm1 (orosomucoid 1): enables, IBA
- Pde6d (phosphodiesterase 6D): enables, IEA
- Plekha3 (pleckstrin homology domain containing A3): enables, IEA; ISO
- Stard7 (StAR-related lipid transfer domain containing 7): enables, IEA; ISO

Genes annotated directly: enables, ISO (16):
- Mtrr (5-methyltetrahydrofolate-homocysteine methyltransferase reductase)
- Rbp4 (retinol binding protein 4)
- Disp1 (dispatched RND transporter family member 1)
- Serpina6 (serpin family A member 6)
- Serinc5 (serine incorporator 5)
- Lbp (lipopolysaccharide binding protein)
- Plekha8 (pleckstrin homology domain containing A8)
- Fabp1 (fatty acid binding protein 1)
- Cd14 (CD14 molecule)
- Alb (albumin)
- Rbp2 (retinol binding protein 2)
- Serinc3 (serine incorporator 3)
- Cblif (cobalamin binding intrinsic factor)
- Tcn2 (transcobalamin 2)
- Mmaa (metabolism of cobalamin associated A)
- Gsta1 (glutathione S-transferase alpha 1)

Further genes annotated to more specific terms (280):
Abca1, Abca12, Abca14, Abca15, Abca16, Abca17, Abca2, Abca3, Abca4, Abca5, Abca6, Abca7, Abca8a, Abca9, Abcb1a, Abcb1b, Abcb4, Abcg1, Abcg5, Abcg8, Aip, Ankrd13c, Ano3, Ano4, Ano6,
Ano7, Ano9, Anp32e, Aplf, Apoa1, Apoa2, Apoa4, Apoa5, Apob, Apoc3, Apoe, Apom, Arv1, Asf1a, Asf1b, Atad1, Atg2a, Atg2b, Atg9a, Atg9b, Atox1, Atp10a, Atp10b, Atp10d, Atp11a,
Atp11b, Atp11c, Atp13a1, Atp7a, Atp8a1, Atp8a2, Atp8b1, Atp8b2, Atp8b3, Atp8b4, Atp8b5, Atp9a, Atp9b, Bag6, Bltp3b, Boc, Bsg, C2cd2l, Calr, Ccs, Cdc50a, Cdc50b, Cdon, Cert1, Cidea,
Cideb, Cidec, Clptm1l, Clu, Cntfr, Cox17, Cox18, Cptp, Crlf1, Cttn, Daxx, Dnajb11, Dusp16, Eif4enif1, Emc1, Emc10, Emc2, Emc3, Emc4, Emc6, Emc7, Emc8, Emc9, ENSRNOG00000064148, ENSRNOG00000069417,
ENSRNOG00000070249, ENSRNOG00000070521, Esyt1, Fxn, Gas1, Get3, Get4, Glrx3, Glrx5, Gltp, Gltpd2, Gm2a, Gpihbp1, Gpr45, Gramd1a, Gramd1b, Gramd1c, Hba-a1, Hba-a2, Hbb-b1, Hbb-b2, Hbb-bt, Hbbl1, Hbe2, Hbg1,
Hbz, Hikeshi, Hirip3, Hsp90aa1, Hsp90ab1, Ift122, Ift140, Ift27, Ipo13, Ipo4, Ipo5, Ipo7, Ipo8, Ipo9, Iscu, Jdp2, Kpna1, Kpna2, Kpna2l1, Kpna3, Kpna4, Kpna5, Kpna6, Kpna7, Kpnb1,
Lbr, LOC102553980, Mb, Mfsd2a, Mmgt1, Mmgt2, Mtch1, Mtch2, Mttp, Myd88, Nap1l1, Nasp, Ndufab1, Nfs1, Ngb, Nme4, Nolc1, Npc1, Npc1l1, Npc2, Nubp1, Nubp2, Nubpl, Nup153, Nup214,
Nup42, Nup58, Nup98, Nutf2, Osbp, Osbpl10, Osbpl11, Osbpl2, Osbpl3, Osbpl5, Osbpl6, Osbpl7, Osbpl8, Osbpl9, Oxa1l, Park7, Pctp, Pdcd2, Pdzd8, Pex1, Pex19, Pex5, Pex6, Pfdn1, Pfdn2,
Pfdn4, Pfdn5, Pfdn6, Pheta1, Pheta2, Pitpna, Pitpnb, Pitpnc1, Pitpnm1, Pitpnm2, Pitpnm3, Plscr1, Plscr1l1, Plscr2, Plscr3, Plscr4, Plscr5, Pltp, Prdm12, Prelid3a, Prelid3b, Psap, Ptch1, Ptma, Rab11fip3,
Ran, Ranbp17, Ranbp6, Rft1, Scarb1, Sco2, Scp2, Scube2, Serinc2, Smarcad1, Snupn, Spty2d1, Star, Stard3, Stard3nl, Stard4, Stard5, Stx1a, Stx1b, Supt16h, Syp, Tf, Timm10, Timm22, Timm9,
Tmco6, Tmem41b, Tmem63b, Tnfaip8l3, Tnpo2, Triap1, Tspo, Ttc1, Ttpa, Urm1, Vat1, Vdac2, Vmp1, Vps13a, Vps13c, Vps13d, Vps72, Wdr19, Wdr35, Wfs1, Wrap53, Xkr4, Xkr8, Xkr9, Xpo1,
Xpo4, Xpo5, Xpo6, Xpo7, Zng1a
